congenital muscular dystrophy-dystroglycanopathy type A5
Homo sapiens, Alliance of Genome Resources disease annotations

A congenital muscular dystrophy-dystroglycanopathy type A that has material basis in homozygous or compound heterozygous mutation in FKRP on 19q13.32.

Identifier: DOID:0111241
Synonyms: congenital muscular dystrophy-dystroglycanopathy with brain and eye anomalies type A5; MDDGA5; muscular dystrophy-dystroglycanopathy (congenital with brain and eye anomalies), type A, 5; Walker-Warburg syndrome or muscle-eye-brain disease, FKRP-related
Parent terms: is a congenital muscular dystrophy-dystroglycanopathy type A
Evidence codes: IAGP association of genotype and phenotype

Associated genes (1):
- FKRP (fukutin related protein): implicated, IAGP
